Relations of Homo sapiens PARS2 in curated interaction databases, through Pathway Commons

PARS2 interacts with AK4 (BioGRID) [PMID 33961781]; ALDH16A1 (BioGRID) [PMID 31536960]; BRD1 (BioGRID) [PMID 31753913]; CAPZB (BioGRID) [PMID 35271311]; CCNF (BioGRID) [PMID 36114006]; CLEC16A (BioGRID) [PMID 36538041]; CORO1B (BioGRID) [PMID 31536960]; CUL3 (BioGRID) [PMID 35563538]; DDRGK1 (BioGRID) [PMID 32807901]; DHX9 (BioGRID) [PMID 31536960]; DLAT (BioGRID) [PMID 31536960]; DLD (IntAct/BioGRID) [PMID 26186194, 28514442, 33961781]; DNAJB11 (BioGRID) [PMID 33961781]; DSE (BioGRID) [PMID 33961781]; EGLN3 (BioGRID) [PMID 26972000]; EMILIN1 (BioGRID) [PMID 33961781]; EPRS1 (BioGRID) [PMID 26344197, 31536960]; FOXM1 (IntAct/BioGRID) [PMID 25609649]; HSCB (IntAct/BioGRID) [PMID 28380382]; HSD17B4 (BioGRID) [PMID 31536960]; HSPB9 (IntAct/BioGRID) [PMID 26186194, 28514442, 33961781]; IL25 (BioGRID) [PMID 33961781]; ILF3 (BioGRID) [PMID 31536960]; JUN (IntAct) [PMID 25609649]; KCNK3 (IntAct) [PMID 36012204].
PARS2 interacts with LAMP1 (BioGRID) [PMID 35271311]; LARS1 (BioGRID) [PMID 31536960]; LMX1B (IntAct/BioGRID) [PMID 26186194, 28514442, 33961781]; LPCAT1 (BioGRID) [PMID 33961781]; LRPPRC (BioGRID) [PMID 31536960]; MRPL58 (IntAct/BioGRID) [PMID 20186120]; MRPS24 (BioGRID) [PMID 33961781]; NDUFS7 (BioGRID) [PMID 33961781]; NQO2 (BioGRID) [PMID 33961781]; PDHX (BioGRID) [PMID 31536960]; PIN4 (BioGRID) [PMID 35271311]; PLEKHA4 (BioGRID) [PMID 31091453]; PRKAA1 (IntAct/BioGRID) [PMID 31900314, 32707033]; PRKAA2 (IntAct/BioGRID) [PMID 20562859, 31900314]; PRKAB1 (BioGRID) [PMID 31900314]; PRKAB2 (BioGRID) [PMID 31900314]; PRKAG1 (BioGRID) [PMID 31900314]; PRKN (BioGRID) [PMID 35256949]; PTK2 (BioGRID) [PMID 33961781]; RARS1 (BioGRID) [PMID 31536960]; RECQL4 (BioGRID) [PMID 29229926]; SH2D3C (IntAct/BioGRID) [PMID 31980649]; SQSTM1 (IntAct) [PMID 20562859]; STIM2 (BioGRID) [PMID 33961781]; TRIM67 (BioGRID) [PMID 36215168].
PARS2 interacts with XRCC6 (BioGRID) [PMID 31536960]; YARS2 (BioGRID) [PMID 33961781]; ZC4H2 (BioGRID) [PMID 33961781].